nose development (GO:0043584)
Homo sapiens, miEAA, GO Annotations indirect mature

microRNAs (60):
hsa-let-7b-5p hsa-let-7e-5p hsa-miR-100-5p hsa-miR-10a-5p hsa-miR-10b-5p hsa-miR-1246 hsa-miR-1264 hsa-miR-1270 hsa-miR-1277-5p hsa-miR-128-3p hsa-miR-132-3p hsa-miR-1322 hsa-miR-149-5p hsa-miR-155-5p hsa-miR-181a-5p hsa-miR-18a-5p hsa-miR-190a-3p hsa-miR-192-5p hsa-miR-203a-3p hsa-miR-210-3p hsa-miR-215-5p hsa-miR-219a-5p hsa-miR-221-3p hsa-miR-30a-5p hsa-miR-3184-3p
hsa-miR-329-3p hsa-miR-362-3p hsa-miR-3692-5p hsa-miR-3941 hsa-miR-421 hsa-miR-4450 hsa-miR-454-3p hsa-miR-4667-5p hsa-miR-4683 hsa-miR-4700-5p hsa-miR-4731-5p hsa-miR-4782-3p hsa-miR-4789-5p hsa-miR-5011-5p hsa-miR-510-3p hsa-miR-5186 hsa-miR-5187-5p hsa-miR-5189-3p hsa-miR-544a hsa-miR-548u hsa-miR-5589-5p hsa-miR-603 hsa-miR-615-3p hsa-miR-620 hsa-miR-6766-3p
hsa-miR-6768-5p hsa-miR-6857-5p hsa-miR-7161-5p hsa-miR-759 hsa-miR-8087 hsa-miR-8089 hsa-miR-8485 hsa-miR-877-3p hsa-miR-877-5p hsa-miR-98-5p
